Organism: Danio rerio
Source: FishEnrichr library Phenotype GeneRIF
Set type: genes linked to the term through PubMed papers that mention both

Genes (15):
- vhl (von Hippel-Lindau tumor suppressor)
- brca2 (BRCA2 DNA repair associated)
- tbx2a (T-box transcription factor 2a)
- vegfc (vascular endothelial growth factor c)
- etv4 (ETS variant transcription factor 4)
- wt1a (WT1 transcription factor a)
- ahi1 (Abelson helper integration site 1)
- notch1a (notch receptor 1a)
- jag2b (jagged canonical Notch ligand 2b)
- wnt8a (wingless-type MMTV integration site family, member 8a)
- tbx2b (T-box transcription factor 2b)
- jag1b (jagged canonical Notch ligand 1b)
- elovl7b (ELOVL fatty acid elongase 7b)
- epcam (epithelial cell adhesion molecule)
- etv5a (ETS variant transcription factor 5a)

Gene set: pronephros morphogenesis
